TCHH (Homo sapiens): relations recorded in curated interaction databases

TCHH interacts with BPIFA1 (BioGRID) [PMID 33961781]; CCND1 (IntAct/BioGRID) [PMID 28514442, 33961781]; EFHD1 (BioGRID) [PMID 17353931]; EZR (IntAct/BioGRID) [PMID 29568061]; HS1BP3 (BioGRID) [PMID 33961781]; KIF14 (BioGRID) [PMID 31586073]; LMNA (IntAct/BioGRID) [PMID 30021884]; MCM2 (BioGRID) [PMID 25963833]; NSMAF (IntAct/BioGRID) [PMID 28514442, 33961781]; NSMCE1 (BioGRID) [PMID 33961781]; OAZ3 (IntAct/BioGRID) [PMID 28514442, 33961781]; SP110 (BioGRID) [PMID 31753913]; TBC1D14 (IntAct/BioGRID) [PMID 28514442]; TP53 (BioGRID) [PMID 32807901]; UBC (BioGRID) [PMID 23314748].